Phenotype: Pituitary corticotropic cell adenoma
Species: Homo sapiens
Database: Human Phenotype Ontology gene annotations
Description: A type of pituitary adenoma that produces adrenocorticotropic hormone (ACTH).
Identifier: HP:0008291
Synonyms: ACTH-producing pituitary adenoma; Corticotropin-secreting pituitary adenoma
Parent terms: is a Pituitary adenoma

Genes with this phenotype in their diseases (11):
- ATRX (ATRX chromatin remodeler): Cushing disease (ORPHA:96253, very frequent)
- BRAF (B-Raf proto-oncogene, serine/threonine kinase): Cushing disease (ORPHA:96253, very frequent)
- CDH23 (cadherin related 23): Cushing disease (ORPHA:96253, very frequent)
- CDKN1B (cyclin dependent kinase inhibitor 1B): Multiple endocrine neoplasia type 1 (ORPHA:652, very rare); Multiple endocrine neoplasia type 4 (ORPHA:276152, occasional)
- CDKN2B (cyclin dependent kinase inhibitor 2B): Multiple endocrine neoplasia type 1 (ORPHA:652, very rare)
- GNAS (GNAS complex locus): pituitary adenoma 3 (OMIM:617686)
- MEN1 (menin 1): Multiple endocrine neoplasia type 1 (ORPHA:652, very rare)
- NR3C1 (nuclear receptor subfamily 3 group C member 1): Cushing disease (ORPHA:96253, very frequent)
- TP53 (tumor protein p53): Cushing disease (ORPHA:96253, very frequent)
- USP48 (ubiquitin specific peptidase 48): Cushing disease (ORPHA:96253, very frequent)
- USP8 (ubiquitin specific peptidase 8): Cushing disease (ORPHA:96253, very frequent)
